# negative regulation of retinoic acid receptor signaling pathway

Organism: Bos taurus
Source: Gene Ontology annotations
Aspect: biological process
Evidence codes: IEA electronic annotation

Any process that stops, prevents, or reduces the frequency, rate or extent of retinoic acid receptor signaling pathway activity.

Genes annotated directly (1):
- CNOT1 (CCR4-NOT transcription complex subunit 1): involved in, IEA

Identifier: GO:0048387
Synonyms: down regulation of retinoic acid receptor signaling pathway; down-regulation of retinoic acid receptor signaling pathway; downregulation of retinoic acid receptor signaling pathway; negative regulation of RAR signaling pathway; negative regulation of RAR signalling pathway; negative regulation of retinoic acid receptor signalling pathway
Parent terms: is a regulation of retinoic acid receptor signaling pathway; is a negative regulation of intracellular signal transduction
Regulates: negatively regulates retinoic acid receptor signaling pathway
